# parasympathetic nervous system development

Organism: Danio rerio
Source: ZFIN single-gene phenotypes, by affected structure or process
Aspect: biological process

The process whose specific outcome is the progression of the parasympathetic nervous system over time, from its formation to the mature structure. The parasympathetic nervous system is one of the two divisions of the vertebrate autonomic nervous system. Parasympathetic nerves emerge cranially as pre ganglionic fibers from oculomotor, facial, glossopharyngeal and vagus and from the sacral region of the spinal cord. Most neurons are cholinergic and responses are mediated by muscarinic receptors. The parasympathetic system innervates, for example: salivary glands, thoracic and abdominal viscera, bladder and genitalia.

Genes whose perturbation gives this phenotype (1):
- pax2a (paired box 2a): (disrupted) pax2a<tu29a/tu29a> ZDB-PUB-070122-31

Further genes annotated to more specific terms (7):
- vangl2 (VANGL planar cell polarity protein 2)
- chn1 (chimerin 1)
- rest (RE1-silencing transcription factor)
- hoxb1a (homeobox B1a)
- celsr2 (cadherin, EGF LAG seven-pass G-type receptor 2)
- scrib (scribble planar cell polarity protein)
- mdga2a (MAM domain containing glycosylphosphatidylinositol anchor 2a)

Identifier: GO:0048486
Parent terms: is a system development; is a animal gross anatomical part developmental process; part of autonomic nervous system development
Child terms with annotated genes: preganglionic parasympathetic fiber development (7)
